Gene list: Paired domain
Species: Homo sapiens
Database: Enrichr library InterPro Domains 2019
Set type: genes whose proteins contain a domain or belong to a family
Resource: https://www.ebi.ac.uk/interpro/

Genes (9):
PAX4, PAX1, PAX7, PAX2, PAX6, PAX5, PAX3, PAX9, PAX8
